Cleft anterior mitral valve leaflet
Homo sapiens, Human Phenotype Ontology gene annotations

Cleft in the anterior mitral valve leaflet not associated with an atrioventricular canal defect.

Identifier: HP:0011569
Parent terms: is a Abnormal mitral valve leaflet morphology

Genes with this phenotype in their diseases (1):
- POLR1A (RNA polymerase I subunit A): acrofacial dysostosis Cincinnati type (OMIM:616462, 1/1)
